Organism: Mus musculus
Source: miEAA, miRWalk GO mature

microRNAs (1):
mmu-miR-15a-5p

microRNA set: GO0045943 positive regulation of transcription from rna polymerase i promoter
